RP1-92O14.6
Homo sapiens, miEAA, NPInter mature

microRNAs (7):
- hsa-miR-138-2-3p
- hsa-miR-670-5p
- hsa-miR-370-3p
- hsa-miR-326
- hsa-miR-1298-5p
- hsa-miR-330-3p
- hsa-miR-382-5p
